# complement activation, alternative pathway

Organism: Mus musculus
Source: Gene Ontology annotations
Aspect: biological process
Evidence codes: IBA biological aspect of ancestor; IEA electronic annotation; IGI genetic interaction; IMP mutant phenotype; ISO sequence orthology; ISS sequence or structural similarity; TAS traceable author statement

Any process involved in the activation of any of the steps of the alternative pathway of the complement cascade which allows for the direct killing of microbes and the regulation of other immune processes.

Genes annotated directly (9):
- Cfp (complement factor properdin): involved in, IMP PMID:18292556
- Cfd (complement factor D): acts upstream of or within, IMP PMID:27564415 | involved in, ISS; ISO; IEA
- Hc (hemolytic complement): involved in, ISS; ISO
- Cfb (complement factor B): acts upstream of or within, IGI with Cfh PMID:27564415; IMP PMID:27564415; TAS PMID:6550027; IMP PMID:9238044 | involved in, ISS; IBA; IEA; ISO
- AI182371 (expressed sequence AI182371): involved in, ISO
- Cr2 (complement receptor 2): acts upstream of or within negative effect, IGI with Cfh (has input Cfh) PMID:19828624 | involved in, IEA; ISO
- Cfh (complement component factor h): acts upstream of or within, IGI with Cfb PMID:27564415; IMP PMID:27564415 | acts upstream of or within negative effect, IGI with Cr2 (has input Cr2) PMID:19828624 | involved in, IEA
- Masp1 (MBL associated serine protease 1): acts upstream of or within, ISO | involved in, IMP PMID:31399515; ISO
- C3 (complement component 3): acts upstream of or within, ISO | involved in, ISS; ISO

Identifier: GO:0006957
Synonyms: complement cascade, alternative pathway
Parent terms: is a complement activation; is a innate immune response
